Organism: Caenorhabditis elegans
Source: WormEnrichr library GO Molecular Function AutoRIF Predicted zscore
Set type: genes predicted for the term from their co-expression with genes already linked to it

Genes (200):
aagr-2, abcf-3, acer-1, acl-8, acly-2, aco-2, acs-11, acs-19, adpr-1, alh-11, bath-40, C01F1.6, C13B4.1, C17H12.2, C28H8.3, C32F10.8, cars-1, cct-3, cct-6, cct-7, cct-8, cept-2, chc-1, cnt-1, cogc-1,
copb-1, cpl-1, cpr-6, csr-1, ctps-1, cul-3, cyld-1, cyp-31A2, dbn-1, dcaf-1, dhs-24, dpf-5, ears-1, eelo-2, egg-1, egg-2, eif-3.D, eif-3.I, enol-1, erfa-3, F22G12.4, F37C4.5, F44E7.4, F54E12.2, fat-2,
fat-4, fat-6, fkb-6, fln-1, gdh-1, gfat-2, gldi-2, gly-9, gmps-1, gpdh-3, gsy-1, gyf-1, haf-2, hip-1, hipr-1, hpo-11, hpo-27, hsp-1, hsp-110, hsp-6, hsp-90, hum-1, iars-1, iars-2, icpp-55,
ife-3, imph-1, inpp-4B, inpp-5K, inx-8, ipgm-1, ipla-1, ivd-1, K11H3.4, kars-1, kca-1, kdin-1, letm-1, lin-41, luc-7L3, M01F1.4, M106.2, marc-6, mars-1, mlst-8, mma-1, msh-6, mtm-10, noa-1, npp-14,
npp-9, nsun-2, nte-1, nuo-5, ocrl-1, ogdh-1, par-4, pas-7, pck-2, pgm-1, phka-1, pigk-1, pipp-4P, pitr-1, pld-1, plk-3, pod-1, pod-2, pph-5, ppw-1, prel-3, psme-4, ptc-1, ptpn-22, pyc-1,
pygl-1, qns-1, R05D3.12, R10H10.7, rabx-5, rack-1, rde-12, rev-3, rike-1, rme-1, rme-8, rpl-11.1, rpl-13, rpl-19, rps-11, rps-18, rps-20, rps-3, rps-4, rps-5, sart-3, scav-2, scpr-1, sep-1, slc-30A9,
slmp-1, smgl-1, snx-3, spl-3, sqv-4, sqv-6, T04A8.7, T19B4.5, T21B10.3, T23H2.3, tag-77, tars-1, tbc-14, tbc-9, tcc-1, tkt-1, top-3B, tre-2, tsn-1, uba-2, ubr-1, ubxn-3, ule-3, vit-4, vit-5,
vps-11, vps-13A, vps-35, vps-54, vps-8, W09D10.4, wars-1, wrn-1, xpb-1, xpd-1, Y37E3.17, Y38E10A.22, Y39A1A.22, Y41D4B.4, Y53F4B.18, Y54E10A.11, Y54E2A.4, Y54G11A.1, Y56A3A.16, Y59A8B.21, Y65A5A.2, Y71G10AR.4, ZK1320.9, zyg-8, zyg-9

Set: tRNA binding (GO:0000049)
